Organism: Homo sapiens
Source: miEAA, miRPathDB GO Molecular function mature

microRNAs (1):
- hsa-miR-198

microRNA set: fibroblast growth factor binding
